Organism: Pseudomonas aeruginosa PAO1
Source: Gene Ontology annotations
Aspect: biological process
Evidence codes: IEA electronic annotation

Genes annotated directly (2):
- PA1519 (transporter): involved in, IEA
- PA4719 (transporter): involved in, IEA

GO term: adenine transport
The directed movement of adenine, 6-aminopurine, into, out of or within a cell, or between cells, by means of some agent such as a transporter or pore.
Identifier: GO:0015853
Synonyms: adenine transmembrane transport
Parent terms: is a purine nucleobase transport
